Organism: Homo sapiens
Source: Gene Ontology annotations
Aspect: biological process
Evidence codes: IEA electronic annotation; ISS sequence or structural similarity

Genes annotated directly (2):
- FGFR2 (fibroblast growth factor receptor 2): involved in, ISS
- ID2 (inhibitor of DNA binding 2): involved in, IEA

Genes annotated directly: involved in, ISS; IEA (4):
BMP4, NOG, TGFB2, TGFBR2

GO term: membranous septum morphogenesis
The process in which the membranous septum is generated and organized. The membranous septum is the upper part of ventricular septum.
Identifier: GO:0003149
Parent terms: is a anatomical structure morphogenesis; part of ventricular septum morphogenesis
